regulatory ncRNA-mediated heterochromatin formation
Danio rerio, Gene Ontology annotations

A heterochromatin formation-based gene silencing process mediated by a regulatory non-coding RNA molecule that occur before the beginning of trancription.

Identifier: GO:0031048
Synonyms: ncRNA-mediated heterochromatin formation; RNA interference-like chromatin silencing; RNA-dependent heterochromatin formation; RNA-mediated chromatin silencing; RNA-mediated transcriptional silencing; RNAi-directed chromatin silencing
Parent terms: is a regulatory ncRNA-mediated gene silencing; is a heterochromatin formation
Child terms with annotated genes: piRNA-mediated heterochromatin formation (5); siRNA-mediated heterochromatin formation (1)
Aspect: biological process
Evidence codes: IBA biological aspect of ancestor

Genes annotated directly (3):
- arb2a (ARB2 cotranscriptional regulator A): involved in, IBA
- si:ch73-41e3.7 (si:ch73-41e3.7): involved in, IBA
- znfx1 (zinc finger, NFX1-type containing 1): involved in, IBA

Further genes annotated to more specific terms (6):
- piwil1 (piwi-like RNA-mediated gene silencing 1)
- piwil2 (piwi-like RNA-mediated gene silencing 2)
- tdrd1 (tudor domain containing 1)
- tdrd3 (tudor domain containing 3)
- tdrd5 (tudor domain containing 5)
- tdrd9 (tudor domain containing 9)
